# lamellipodium

Organism: Canis lupus familiaris
Source: Gene Ontology annotations
Aspect: cellular component
Evidence codes: IBA biological aspect of ancestor; IEA electronic annotation; ISS sequence or structural similarity

A thin sheetlike process extended by the leading edge of a migrating cell or extending cell process; contains a dense meshwork of actin filaments.

Genes annotated directly (5):
- KCNA2 (potassium voltage-gated channel subfamily A member 2): located in, ISS
- PODXL (podocalyxin like): located in, IEA; ISS
- FER (FER tyrosine kinase): colocalizes with, IEA
- PDPN (podoplanin): located in, IEA; ISS | is active in, IBA
- PDXP (pyridoxal phosphatase): colocalizes with, IEA

Genes annotated directly: is active in, IBA (6):
- A0A8I3NVG1
- A0A8I3RZD0
- A0A8I3PSU8
- LOC102153978 (cofilin-1-like)
- LOC102154266 (cofilin-1-like)
- A0A8I3PC87

Genes annotated directly: located in, IEA (87):
- DGKZ (diacylglycerol kinase zeta)
- PLEKHH2 (pleckstrin homology, MyTH4 and FERM domain containing H2)
- APBB1 (amyloid beta precursor protein binding family B member 1)
- MYO10 (myosin X)
- ARPC5 (actin related protein 2/3 complex subunit 5)
- APC (APC regulator of WNT signaling pathway)
- PDLIM4 (PDZ and LIM domain 4)
- SH3RF1 (SH3 domain containing ring finger 1)
- A0A8I3P9Q7
- NRBP1 (nuclear receptor binding protein 1)
- MYO1G (myosin IG)
- ITGB1 (integrin subunit beta 1)
- ANGPTL3 (angiopoietin like 3)
- PKD2 (polycystin 2, transient receptor potential cation channel)
- LIMA1 (LIM domain and actin binding 1)
- ENAH (ENAH actin regulator)
- ALS2 (alsin Rho guanine nucleotide exchange factor ALS2)
- MEFV (MEFV innate immunity regulator, pyrin)
- SRGAP2 (SLIT-ROBO Rho GTPase activating protein 2)
- PIP5K1A (phosphatidylinositol-4-phosphate 5-kinase type 1 alpha)
- PLCE1 (phospholipase C epsilon 1)
- CDH1 (cadherin 1)
- SNX1 (sorting nexin 1)
- CDK5 (cyclin dependent kinase 5)
- SCYL3 (SCY1 like pseudokinase 3)
- CDC42BPA (CDC42 binding protein kinase alpha)
- FGD1 (FYVE, RhoGEF and PH domain containing 1)
- TESC (tescalcin)
- PLXND1 (plexin D1)
- IGF2BP1 (insulin like growth factor 2 mRNA binding protein 1)
- NCKAP1 (NCK associated protein 1)
- CTNNA2 (catenin alpha 2)
- RAPGEF3 (Rap guanine nucleotide exchange factor 3)
- SCRIB (scribble planar cell polarity protein)
- AIF1 (allograft inflammatory factor 1)
- TUBB3 (tubulin beta 3 class III)
- SWAP70 (switching B cell complex subunit SWAP70)
- SPEF1 (sperm flagellar 1)
- PTK2B (protein tyrosine kinase 2 beta)
- INPPL1 (inositol polyphosphate phosphatase like 1)
- CCDC88A (coiled-coil domain containing 88A)
- SH3BP1 (SH3 domain binding protein 1)
- ROCK1 (Rho associated coiled-coil containing protein kinase 1)
- CARMIL3 (capping protein regulator and myosin 1 linker 3)
- PHACTR4 (phosphatase and actin regulator 4)
- TSC1 (TSC complex subunit 1)
- PARVB (parvin beta)
- RAC2 (Rac family small GTPase 2)
- CIB1 (calcium and integrin binding 1)
- ABLIM1 (actin binding LIM protein 1)
- STMN2 (stathmin 2)
- CTNNB1 (catenin beta 1)
- NRADD (neurotrophin receptor associated death domain)
- AVIL (advillin)
- NF2 (NF2, moesin-ezrin-radixin like (MERLIN) tumor suppressor)
- DAG1 (dystroglycan 1)
- PALLD (palladin, cytoskeletal associated protein)
- PEAR1 (platelet endothelial aggregation receptor 1)
- ANKRD28 (ankyrin repeat domain 28)
- CAPG (capping actin protein, gelsolin like)
- PLCG1 (phospholipase C gamma 1)
- P4HB (prolyl 4-hydroxylase subunit beta)
- CDC42BPB (CDC42 binding protein kinase beta)
- TWF2 (twinfilin actin binding protein 2)
- STX2 (syntaxin 2)
- SNX2 (sorting nexin 2)
- PPP1R9B (protein phosphatase 1 regulatory subunit 9B)
- ABLIM3 (actin binding LIM protein family member 3)
- LOC119867035 (intersectin-1-like)
- RAB40B (RAB40B, member RAS oncogene family)
- ILK (integrin linked kinase)
- EVL (Enah/Vasp-like)
- CARMIL2 (capping protein regulator and myosin 1 linker 2)
- LIMK1 (LIM domain kinase 1)
- NEDD9 (neural precursor cell expressed, developmentally down-regulated 9)
- STX4 (syntaxin 4)
- FAP (fibroblast activation protein alpha)
- PTPN13 (protein tyrosine phosphatase non-receptor type 13)
- DBNL (drebrin like)
- ARPC3 (actin related protein 2/3 complex subunit 3)
- PPP6R1 (protein phosphatase 6 regulatory subunit 1)
- SHTN1 (shootin 1)
- MTSS2 (MTSS I-BAR domain containing 2)
- PKN2 (protein kinase N2)
- PSTPIP1 (proline-serine-threonine phosphatase interacting protein 1)
- CLRN1 (clarin 1)
- EPHA2 (EPH receptor A2)

Genes annotated directly: is active in, IBA | located in, IEA (24):
- ARHGAP31 (Rho GTPase activating protein 31)
- ABI2 (abl interactor 2)
- ARHGEF6 (Rac/Cdc42 guanine nucleotide exchange factor 6)
- MYO9B (myosin IXB)
- CARMIL1 (capping protein regulator and myosin 1 linker 1)
- FAM89B (family with sequence similarity 89 member B)
- WASF2 (WASP family member 2)
- CDH2 (cadherin 2)
- CORO1C (coronin 1C)
- AMOT (angiomotin)
- FSCN3 (fascin actin-bundling protein 3)
- KPTN (kaptin, actin binding protein)
- WASF1 (WASP family member 1)
- VIL1 (villin 1)
- MYLK (myosin light chain kinase)
- CORO1A (coronin 1A)
- ITGB1BP1 (integrin subunit beta 1 binding protein 1)
- ABITRAM (actin binding transcription modulator)
- FSCN1 (fascin actin-bundling protein 1)
- CTTN (cortactin)
- ARHGEF7 (Rho guanine nucleotide exchange factor 7)
- WASF3 (WASP family member 3)
- ABI3 (ABI family member 3)
- ABI1 (abl interactor 1)

Genes annotated directly: located in, ISS; IEA (5):
- KITLG (KIT ligand)
- NME2 (non-metastatic cells 2, protein (NM23B) expressed in)
- RAB13 (RAB13, member RAS oncogene family)
- RAC1 (Rac family small GTPase 1)
- RHOA (ras homolog family member A)

Further genes annotated to more specific terms (16):
A0A8I3P5T9, ANTXR1, APC2, CD44, CDC42, DPP4, ITGAV, ITGB3, LOC119866928, LOC403934, PHPT1, PLEK2, RAP2A, SLC39A6, SYNE2, VASP

Identifier: GO:0030027
Parent terms: is a plasma membrane bounded cell projection; part of cell leading edge
Child terms with annotated genes: lamellipodium membrane (23); leading edge of lamellipodium (2)
